# negative regulation of interferon-alpha production

Organism: Mus musculus
Source: Gene Ontology annotations
Aspect: biological process
Evidence codes: IEA electronic annotation; IMP mutant phenotype; ISO sequence orthology

Any process that stops, prevents, or reduces the frequency, rate, or extent of interferon-alpha production.

Genes annotated directly (5):
- Ptprs (protein tyrosine phosphatase receptor type S): involved in, IEA; ISO
- Gbp4 (guanylate binding protein 4): acts upstream of or within, IMP PMID:22095711
- Nlrc3 (NLR family, CARD domain containing 3): involved in, IMP PMID:24560620
- Nmi (N-myc (and STAT) interactor): acts upstream of or within, IMP PMID:23956435
- Havcr2 (hepatitis A virus cellular receptor 2): involved in, IEA; ISO

Identifier: GO:0032687
Synonyms: down regulation of interferon-alpha production; down-regulation of interferon-alpha production; downregulation of interferon-alpha production
Parent terms: is a negative regulation of type I interferon production; is a regulation of interferon-alpha production
Regulates: negatively regulates interferon-alpha production
